# BARHL2 (BarH like homeobox 2)

Organism: Homo sapiens
Source: ChEA3, Enrichr query co-occurrence library
Content: the 300 genes that most often appear with the factor in gene lists submitted for enrichment analysis

Co-occurring genes (292):
PAX6, ZIC1, UNCX, EOMES, PITX2, EN2, CACNA1A, FEZF2, LHX2, OTX2, LHX5, NR2F2, LMX1A, ONECUT2, TBX15, DMRTA2, LHX1, EN1, GBX2, LPAR1, EBF3, SLC6A2, NR2E1, LHX9, LHX8,
POU4F1, NRN1, PAX3, PAX7, POU3F2, EBF2, ZIC4, PROX1, GSX1, OSER1, SHOX2, TFAP2B, HHAT, OTX1, POU3F1, FOXB1, ZIC2, EMX2, NEUROD1, FOXG1, MEIS1, LMX1B, ALX4, EBF1, CHD6,
FOXD3, SALL3, GATA3, ESRRG, INSM1, NEUROG2, ONECUT1, DLX2, DLX1, LHFPL3, TLX3, SOX9, NR4A2, SP8, CELF4, POU3F3, SALL1, NEUROG1, SIX3, TFAP2A, ISL1, DBX1, FOXA1, TBR1, PCDH8,
ZIC5, NR5A2, MAFB, IRX1, IRX3, VAX1, IRX2, NR2F1, MECOM, MSX2, EVX1, PRDM13, TBX2, PAX2, TINAGL1, BHLHE22, IRX5, SOX1, PAX9, PRRX1, SIM1, DMRT3, POU4F2, CBLN1, SOX11,
OLIG2, ASCL1, BARX1, RFX4, MSX1, OTP, OLIG3, RBFOX1, SATB2, LHX6, NFIA, SOX2, TBX3, GFI1, ALDH1A2, SIM2, ADCYAP1, BDNF, PAX5, GAD2, EMX1, GATA4, SIX2, LBX1, MNX1,
CADPS2, DLX5, PRDM16, EGR2, ALX1, MEIS2, FOXD1, CACNA1E, DLX6, BARHL1, ID4, FOXC1, LEF1, CYP26B1, FEZF1, AJAP1, RORA, ANK1, IRX4, HOXD9, GRIK3, CASZ1, NEUROD2, FOXC2, SOX14,
FOXQ1, GDNF, NPTX2, GSC, EGR3, EFNA5, KIF26B, NHLH2, ZFHX3, NPPC, EVX2, PRDM8, SIX6, HAND1, PLPPR3, HLX, BCL11A, PITX1, HOXC4, LHX4, BCL11B, HOXC10, LGALSL, TCF7L2, TFAP2C,
WT1, CYP26A1, FOXF2, PAX1, FOXD2, ATF3, GSX2, GAD1, SIX1, RUNX3, TBX4, SOX6, TRIM67, TAL1, RELN, ELAVL2, PHOX2B, NXPH1, FGFR2, SP5, HOXD11, FOXA2, IGSF21, PDGFRA, ATOH1,
HMX3, SKOR1, ZIC3, NPTX1, GFRA1, BMP7, TENM4, CDH4, SOX5, TWIST1, TBX1, HOXD8, PXDN, EPHA10, TBX18, GRID1, SP9, MRTFA, SOX21, CDK5R2, CXCL12, CELSR1, PTF1A, HOXD10, ZFHX4,
NELL1, SOX8, NR5A1, FGF12, EYA2, DMBX1, TBX5, NTN1, TMEM163, CUX2, DLEC1, TRPM2, HOXD13, FZD10, DLGAP2, CACNA2D3, PRKRA, RORB, HES5, ROBO3, EGR1, CCN1, NTF3, MAF, GNG4,
SORCS3, KCNMA1, GATA6, ERBB4, DPP6, SHH, EPHB1, VSX2, NELL2, SFRP2, RUNX1T1, GATA2, ZBTB16, FOS, GRM8, MEGF11, SYT6, DAB1, BARX2, NEFL, KLF4, AURKB, NTRK2, WNT4, HMX1,
PRMT8, TSHZ3, HAND2, UBA2, GRM4, PTP4A3, RGS18, SOX17, EPHA8, BHLHE40, KCNC1, NFIX, HOXC13, ADGRL2, SDK1, ADAM12, ADRA2A
